# PMC7811140-mmc2.xlsx-H3K36me3 Up P 0 05-Gene

Organism: Homo sapiens
Source: Enrichr library Rummagene signatures
Set type: gene sets mined from supplementary tables of open-access papers
Resource: https://rummagene.com/

Labelled up (792):
AAK1, ABAT, ABCB5, ABI3BP, ABLIM1, ABTB2, ACKR3, ACTC1, ACVR1, ACVR2A, ACYP2, ADAM19, ADAMTS17, ADAMTS6, ADARB1, ADGRG6, ADGRL2, ADM, ADRB1, AEBP2, AFAP1L2, AFG1L, AGPAT4, AHCY, AIG1,
AKAP6, ALDH1A2, ALDH1A3, ALK, ALPG, ALPI, ALPP, ALX4, AMN1, AMZ1, AMZ2, ANGPTL2, ANK2, ANKRD2, ANKRD33B, ANKRD55, ANXA4, AP3M2, AP5S1, APOLD1, ARFGAP2, ARFGEF2, ARHGAP25, ARHGAP27, ARHGAP29,
ARHGAP42, ARHGAP8, ARHGEF18, ARL4C, ARPP21, ARSJ, ASB17, ASB4, ASB7, ASIC1, ASNS, ATG14, ATL1, ATL2, ATP1A1, ATP8A2, AUTS2, AZIN2, B3GNT5, BACH2, BAG3, BAIAP2, BAIAP2L1, BARHL2, BATF3,
BCL10, BCL2L10, BDH1, BDKRB2, BDNF, BHLHE41, BICD1, BID, BIN1, BMP10, BMP4, BNC2, BTRC, C1QTNF1, CABCOCO1, CACNA2D4, CALM2, CAMK2B, CAMTA1, CAPN5, CARM1, CASP9, CASQ2, CASZ1, CAV3,
CBFA2T3, CCDC141, CCDC91, CCNK, CCNO, CD34, CD55, CD9, CDC42BPA, CDC42EP2, CDC42EP3, CDC42EP4, CDCA7, CDH5, CDIP1, CDK5R1, CDKAL1, CDRT4, CEBPD, CELSR2, CEP44, CERS6, CHKA, CHMP6, CHRNA6,
CHST8, CLCN4, CLDN12, CLIC4, CLPB, CNKSR3, CNN3, CNOT4, COG2, COL15A1, COL1A2, COL24A1, COL5A1, COL8A1, COMMD9, COMT, COQ8A, CORO1C, CPA4, CR2, CREM, CSF2, CSNK1G3, CSTPP1, CTNNBIP1,
CTSD, CUBN, CUX1, CWC22, CWC27, CYB5R3, CYRIA, CYTL1, DAAM1, DAB2IP, DAPK1, DBX1, DDIT4, DEDD2, DENND2A, DENND2C, DEPDC7, DICER1, DIO2, DIP2B, DKK3, DLG2, DLX4, DMBT1, DMD,
DNAAF9, DNAH14, DNAH17, DNAI7, DNAJB12, DNM3, DNMT3A, DOCK9, DOK1, DPF1, DPF3, DROSHA, DST, DSTYK, DUSP5, DYSF, EDIL3, EDN2, EFHD2, EFNA5, EFNB2, EGFL6, ELF1, ELF3, ELFN2,
EML6, EMP1, ENAH, ENTREP2, EPAS1, EPB41L2, EPHA7, EPHB3, EPS15, EPS15L1, EPS8L3, ERCC6L2, ERG28, ERGIC1, ESYT3, ETFBKMT, ETV4, EYA4, EZH1, F3, FAM135B, FAM170B, FAM174A, FAM222A, FAM89A,
FANCC, FBRSL1, FBXL17, FBXL19, FBXO48, FBXO7, FBXW10, FBXW10B, FCN1, FCN2, FER, FGD4, FGF6, FH, FIBCD1, FILIP1L, FJX1, FLNB, FLRT1, FLT3LG, FMNL1, FOSL2, FOXN2, FOXN3, FOXO4,
FOXO6, FOXP2, FREM2, FREY1, FRK, FRRS1L, FRS2, FST, FYN, FZD2, GAA, GAB2, GAB4, GADD45A, GADD45G, GALC, GALNT14, GALNT2, GAS1, GBE1, GCK, GCNT2, GCOM1, GDNF, GGT1,
GGT2P, GGT3P, GGTLC1, GGTLC2, GGTLC3, GLCCI1, GMCL1, GMCL2, GNAL, GNAQ, GNPNAT1, GOLGA4, GPC1, GPM6B, GRAMD1B, GSG1L, GSN, GSR, GUCY2C, GXYLT2, H3-3A, H3-5, HAAO, HEXIM1, HEXIM2,
HHAT, HHIPL2, HIBADH, HIF1A, HIPK3, HIVEP2, HIVEP3, HMGB2, HMOX1, HOMER1, HOXB7, HOXB9, HSD11B2, HSD3B1, HSD3B2, HSPB1, HSPB8, HTATIP2, HYCC1, IDNK, IER5L, IGDCC4, IGF1R, IGF2BP2, IGFBP3,
IMPG1, INO80D, INPP4A, INPP5F, INSYN2A, ISYNA1, ITGA1, ITGB5, ITPKB, ITPR2, ITSN2, JARID2, JCAD, JMY, JUN, KATNB1, KATNIP, KCNK13, KCNQ1, KCTD14, KCTD19, KDM8, KIAA1217, KIAA1549, KIAA1614,
KIAA1755, KICS2, KIF17, KIF26A, KIF5B, KLF13, KLF4, KLHL29, KPNA2, KRAS, KRTAP2-1, KRTAP2-2, KRTAP2-3, KRTAP2-4, KSR1, LAMA5, LANCL2, LAPTM4A, LAPTM5, LARGE1, LBR, LCA5, LCOR, LDLRAD3, LFNG,
LGALS3, LGMN, LHFPL2, LHX2, LIF, LIMCH1, LIPC, LMX1B, LRFN4, LRIG1, LRIG3, LRRC17, LRRC37A, LRRC37A2, LRRC37A3, LRRC37B, LRRC43, LRRC75A, LRRFIP2, LTBP2, LURAP1L, LYPLAL1, LYST, MACC1, MACO1,
MAD1L1, MAFA, MAP4K4, MAPRE1, MATCAP1, MB21D2, MCRS1, MDH2, MDM4, MED9, MEF2A, MEF2C, MEF2D, MEOX1, MEP1B, METRNL, MGLL, MICAL2, MIS18BP1, MKNK2, MLLT1, MMP24, MN1, MNT, MRAP2,
MRPL33, MRPL48, MSH6, MSTN, MTCL1, MTMR12, MTPN, MTSS2, MTURN, MXI1, MYF6, MYL12A, MYL12B, MYMK, MYO18A, MYOCD, MYOF, MYOZ2, MYPN, MYRFL, MYZAP, MZF1, NAT10, NAT14, NCK2,
NDUFV2, NEDD4, NENF, NFASC, NFIX, NFU1, NHLRC3, NID2, NINJ1, NINJ2, NLGN1, NOG, NOS1, NPAS3, NPFF, NPY, NR2E3, NRCAM, NRIP1, NSMCE3, NT5M, NTF3, OLFML2A, OLFML3, ORC5,
OSBPL3, OSBPL6, OTOS, OXSR1, P2RY6, P4HA2, PAFAH2, PALM2AKAP2, PAPPA, PARP11, PBX1, PBXIP1, PC, PCDH7, PCDH9, PCED1B, PCYT1A, PDE4B, PDE4D, PDIA5, PDLIM1, PDZK1, PDZK1P1, PDZRN3, PEG10,
PEX14, PGBD5, PGLS, PGM2, PHF19, PHF21A, PHF21B, PHLDB2, PID1, PIK3C2B, PIK3C2G, PITPNC1, PKD1L1, PKDCC, PKDREJ, PKN2, PKP1, PLAAT5, PLAGL1, PLB1, PLEKHM2, PLPPR4, PLXDC1, PLXNA2, POLL,
POLR2M, POLR3B, PON1, POPDC3, PPCS, PPM1E, PPM1H, PPM1J, PPP1CB, PPP1R37, PPP1R9A, PPP2R5A, PPP2R5C, PRAF2, PRKAG2, PRKCA, PRKCE, PRKCQ, PRLHR, PROM1, PRR5L, PRSS38, PRTG, PSD3, PSEN2,
PTGER2, PTGER4, PTGFRN, PTGS1, PTHLH, PTPN14, PTPRD, PURB, PURG, QKI, QPRT, RAB30, RAB40A, RAB40AL, RAB40B, RAD51AP2, RAD51B, RALGDS, RALGPS1, RALY, RAPGEF1, RASGEF1C, RASSF10, RASSF8, RBFOX1,
RBFOX2, RBKS, RBM19, RBM20, RBPJ, RCN1, RCOR1, RDH14, RELL1, RGS3, RHOB, RHOJ, RHOU, RIMS3, RIN2, RIN3, RIPOR2, RNF180, RPA3, RPTOR, RSU1, RTN4, RXRA, RYR3, SAMD5,
SAMD8, SASH1, SBF2, SBK2, SCCPDH, SDK1, SEC61B, SELENOW, SEMA3E, SEMA4F, SERBP1, SERGEF, SERINC5, SERPINB1, SERTAD2, SESN2, SF3B5, SGMS1, SGPP2, SH3BP4, SH3GLB1, SHANK2, SHISA2, SIM1, SIPA1L3,
SIRT2, SIX2, SLAIN2, SLC13A4, SLC15A5, SLC1A3, SLC1A4, SLC22A16, SLC25A34, SLC2A12, SLC2A8, SLC30A1, SLC35B1, SLC38A1, SLC45A3, SLC49A4, SLC5A3, SLC7A1, SLC7A11, SLC9A1, SLF2, SLFN5, SMAP2, SMG6, SMIM14,
SMIM18, SMIM20, SMNDC1, SMOX, SMURF2, SMYD3, SNAI1, SNAP23, SNX1, SNX29, SNX29P2, SNX33, SNX9, SORBS1, SPACDR, SPAG17, SPATA7, SPSB1, SPSB4, SPTB, SPTSSA, SRC, SRGAP1, SRP54, SRP9,
SRPK2, SRXN1, SS18, ST6GALNAC3, ST6GALNAC5, STARD13, STAT5B, STIM2, STK10, STK32B, STOML1, STON1, STON1-GTF2A1L, STUM, STXBP6, SUSD2, SUSD6, SVIL, SYCP3, SYT1, TACC2, TACSTD2, TBC1D1, TBC1D16, TBC1D24,
TBKBP1, TBL1X, TBL1Y, TBPL1, TBX15, TCIM, TEAD1, TFDP2, TFPI, TGM2, THAP12, TIPE1, TLE4, TLR5, TMCC2, TMED10, TMEM131, TMEM17, TMEM178A, TMEM242, TMEM270, TMEM38B, TMEM86A, TMEM9, TMTC1,
TMX1, TMX3, TNFRSF13B, TNFSF4, TNIK, TOB1, TPGS1, TPPP3, TPST1, TRAF3, TRAF3IP2, TRAF6, TRAPPC2, TRIB3, TRIM47, TRIO, TRMT61A, TRPM8, TSHZ3, TSPAN2, TSPAN5, TTC39A, TTN, TUSC3, TUT7,
TXK, UBALD1, UBE2H, UBE2J1, UBE2T, USP29, USP3, USP6NL, USP7, UTP25, VAMP3, VSNL1, VWA2, WDR18, WDR25, WDR26, WDR47, WNT11, WNT5B, WSB1, XDH, XPNPEP1, XRN2, XXYLT1, YES1,
ZBTB18, ZBTB24, ZFAND6, ZFP36L1, ZFYVE9, ZIK1, ZNF235, ZNF280B, ZNF366, ZNF438, ZNF462, ZNF608, ZNF609, ZNF804A, ZNRF2, ZSCAN18, ZSCAN4

Study: PMC7811140
